# ankylosing spondylitis 1

Organism: Danio rerio
Source: Alliance of Genome Resources disease annotations
Evidence codes: IEA electronic annotation

A ankylosing spondylitis that has material basis in variation in the HLA-B27 allele on chromosome 6p21.3.

Associated genes (10):
- b2m (beta-2-microglobulin): implicated via orthology, IEA based on B2M (Hsa)
- mhc1uba (major histocompatibility complex class I UBA): implicated via orthology, IEA based on HLA-B (Hsa)
- mhc1uma (major histocompatibility complex class I UMA): implicated via orthology, IEA based on HLA-B (Hsa)
- mhc1zba (major histocompatibility complex class I ZBA): implicated via orthology, IEA based on HLA-B (Hsa)
- mhc1zca (major histocompatibility complex class I ZCA): implicated via orthology, IEA based on HLA-B (Hsa)
- mhc1zda (major histocompatibility complex class I ZDA): implicated via orthology, IEA based on HLA-B (Hsa)
- mhc1zea (major histocompatibility complex class I ZEA): implicated via orthology, IEA based on HLA-B (Hsa)
- mhc1zfa (major histocompatibility complex class I ZFA): implicated via orthology, IEA based on HLA-B (Hsa)
- mhc1zja (major histocompatibility complex class I ZJA): implicated via orthology, IEA based on HLA-B (Hsa)
- zmp:0000001138 (zmp:0000001138): implicated via orthology, IEA based on B2M (Hsa)

Identifier: DOID:0080603
Synonyms: SPDA1
Parent terms: is a ankylosing spondylitis
